regulation of vascular endothelial growth factor signaling pathway
Homo sapiens, miEAA, miRPathDB GO Biological process mature

microRNAs (1):
hsa-miR-27a-3p
